Organism: Homo sapiens
Source: Probes & Drugs

Targets (7):
- GRIN1 (glutamate ionotropic receptor NMDA type subunit 1): antagonist; drug target
- GRIN2A (glutamate ionotropic receptor NMDA type subunit 2A): antagonist; drug target
- GRIN2B (glutamate ionotropic receptor NMDA type subunit 2B): antagonist; drug target
- GRIN2C (glutamate ionotropic receptor NMDA type subunit 2C): antagonist; drug target
- GRIN2D (glutamate ionotropic receptor NMDA type subunit 2D): antagonist; drug target
- GRIN3A (glutamate ionotropic receptor NMDA type subunit 3A): antagonist; drug target
- GRIN3B (glutamate ionotropic receptor NMDA type subunit 3B): antagonist; drug target

Compound: GW468816
